mir95
Homo sapiens, Harmonizome dataset GeneRIF Biological Term Annotations

microRNA 95. microRNAs (miRNAs) are short (20-24 nt) non-coding RNAs that are involved in post-transcriptional regulation of gene expression in multicellular organisms by affecting both the stability and translation of mRNAs. miRNAs are transcribed by RNA polymerase II as part of capped and polyadenylated primary transcripts (pri-miRNAs) that can be either protein-coding or non-coding. The primary transcript is cleaved by the Drosha ribonuclease III enzyme to produce an approximately 70-nt stem-loop precursor miRNA (pre-miRNA), which is further cleaved by the cytoplasmic Dicer ribonuclease to generate the mature miRNA and antisense miRNA star (miRNA*) products. The mature miRNA is incorporated into a RNA-induced silencing complex (RISC), which recognizes target mRNAs through imperfect base pairing with the miRNA and most commonly results in translational inhibition or destabilization of the target mRNA. The RefSeq represents the predicted microRNA stem-loop. [provided by RefSeq, Sep 2009] (NCBI Entrez Gene Database, 407052)

Set type: biological term
Association: gene-biological term associations from literature-supported statements describing functions of genes
Measurement: association by literature curation

Genes (4):
MIR190A, MIR95, SNX1, SGPP1
